GO term: activation of plasma proteins involved in acute inflammatory response
Species: Homo sapiens
Database: Gene Ontology annotations
Description: Any process activating plasma proteins by proteolysis as part of an acute inflammatory response.
Identifier: GO:0002541
Parent terms: is a protein processing; part of acute inflammatory response
Aspect: biological process
Evidence codes: IDA direct assay

Genes annotated directly (1):
- F3 (coagulation factor III, tissue factor): involved in, IDA PMID:17469850
